GO term: synaptic ribbon
Species: Homo sapiens
Database: Gene Ontology annotations
Description: A non-membrane bound, electron dense structure associated that extends perpendicular to the presynaptic membrane in ribbon synapses. The ribbon's surface is studded with small particles to which synaptic vesicles tether via fine filaments. The tethered vesicles function as a pool, several fold greater than the docked pool available for fast release, which supports sustained release of vesicles. Synaptic ribbons may be plate like or spherical.
Identifier: GO:0098681
Parent terms: is a intracellular membraneless organelle
Aspect: cellular component
Evidence codes: IEA electronic annotation

Genes annotated directly (2):
- CACNA1D (calcium voltage-gated channel subunit alpha1 D): is active in, IEA
- RBP2 (retinol binding protein 2): is active in, IEA
